GO term: diacylglycerol-dependent, calcium-independent serine/threonine kinase activity
Species: Bos taurus
Database: Gene Ontology annotations
Description: Catalysis of the reaction: ATP + a protein = ADP + a phosphoprotein. This reaction is activated by diacylglycerol but not by calcium.
Identifier: GO:0004699
Synonyms: calcium-independent PKC activity; novel protein kinase C activity
Parent terms: is a diacylglycerol-dependent serine/threonine kinase activity
Aspect: molecular function
Evidence codes: IEA electronic annotation

Genes annotated directly (3):
- PRKCI (protein kinase C iota): enables, IEA
- PRKCD (protein kinase C delta): enables, IEA
- PRKCE (protein kinase C epsilon): enables, IEA
